microRNA set: Osteichthyes
Species: Gallus gallus
Database: miEAA, MirGeneDB node family precursor

microRNAs (7):
- gga-mir-187
- gga-mir-458a
- gga-mir-458b
- gga-mir-460a
- gga-mir-460b
- gga-mir-489
- gga-mir-726
